# calcidiol 1-monooxygenase activity

Organism: Canis lupus familiaris
Source: Gene Ontology annotations
Aspect: molecular function
Evidence codes: IBA biological aspect of ancestor; IEA electronic annotation

Catalysis of the reaction: calcidiol + H+ + NADPH + O2 = calcitriol + H2O + NADP+.

Genes annotated directly (1):
- CYP27B1 (cytochrome P450 family 27 subfamily B member 1): enables, IBA; IEA

Identifier: GO:0004498
Synonyms: 25-hydroxy vitamin D3 1-alpha-hydroxylase activity; 25-hydroxycholecalciferol 1-hydroxylase activity; calcidiol,NADPH:oxygen oxidoreductase (1-hydroxylating)
Parent terms: is a oxidoreductase activity, acting on paired donors, with incorporation or reduction of molecular oxygen, reduced iron-sulfur protein as one donor, and incorporation of one atom of oxygen
